Gene set: Glutathione peroxidase conserved site
Species: Homo sapiens
Database: Harmonizome dataset InterPro Predicted Protein Domain Annotations
Link: https://www.ebi.ac.uk/interpro/entry/IPR029760
Set type: protein domain
Association: protein-protein domain associations by sequence similarity to domain signatures
Measurement: association by computational motif search

Genes (8):
- GPX2 (glutathione peroxidase 2)
- GPX6 (glutathione peroxidase 6)
- GPX3 (glutathione peroxidase 3)
- GPX4 (glutathione peroxidase 4)
- GPX1 (glutathione peroxidase 1)
- GPX8 (glutathione peroxidase 8 (putative))
- GPX5 (glutathione peroxidase 5)
- GPX7 (glutathione peroxidase 7)
